# regulation of podosome assembly

Organism: Mus musculus
Source: Gene Ontology annotations
Aspect: biological process
Evidence codes: IEA electronic annotation; ISO sequence orthology; ISS sequence or structural similarity

Any process that modulates the frequency, rate or extent of podosome assembly.

Genes annotated directly (3):
- Gsn (gelsolin): involved in, ISO
- Hck (Hck proto-oncogene, Src family tyrosine kinase): involved in, ISS; IEA; ISO
- Kif9 (kinesin family member 9): involved in, IEA; ISO

Further genes annotated to more specific terms (17):
- Arhgap35 (Rho GTPase activating protein 35)
- Arhgef2 (Rho/Rac guanine nucleotide exchange factor 2)
- Arhgef5 (Rho guanine nucleotide exchange factor 5)
- Arpc2 (actin related protein 2/3 complex, subunit 2)
- Asap1 (ArfGAP with SH3 domain, ankyrin repeat and PH domain1)
- Csf2 (colony stimulating factor 2 (granulocyte-macrophage))
- Cttn (cortactin)
- Fscn1 (fascin actin-bundling protein 1)
- Il5 (interleukin 5)
- Lcp1 (lymphocyte cytosolic protein 1)
- Mapk8 (mitogen-activated protein kinase 8)
- Mapk9 (mitogen-activated protein kinase 9)
- Msn (moesin)
- Palld (palladin, cytoskeletal associated protein)
- Rhoa (ras homolog family member A)
- Src (src proto-oncogene, non-receptor tyrosine kinase)
- Tnf (tumor necrosis factor)

Identifier: GO:0071801
Parent terms: is a regulation of protein-containing complex assembly; is a regulation of plasma membrane bounded cell projection assembly
Regulates: regulates podosome assembly
Child terms with annotated genes: negative regulation of podosome assembly (1); positive regulation of podosome assembly (16)
